GO term: molecular carrier activity
Species: Saccharomyces cerevisiae S288C
Database: Gene Ontology annotations
Description: Directly binding to a specific ion or molecule and delivering it either to an acceptor molecule or to a specific location.
Identifier: GO:0140104
Parent terms: is a molecular_function
Child terms with annotated genes: lipid carrier activity (45); metallochaperone activity (11); sulfur carrier activity (1); nucleocytoplasmic carrier activity (16); phosphopantetheine-dependent carrier activity (1); protein carrier activity (55)
Aspect: molecular function
Evidence codes: IDA direct assay

Genes annotated directly (1):
- COQ10 (ubiquinone-binding protein COQ10): enables, IDA (has input ubiquinone-6) PMID:16230336

Further genes annotated to more specific terms (128):
- ACL1 (ribosomal protein chaperone ACL1)
- ACL4 (Acl4p)
- ACP1 (acyl carrier protein)
- AFG3 (AAA family ATPase AFG3)
- AIM25 (Aim25p)
- ANY1 (Any1p)
- ATG2 (Atg2p)
- ATG9 (autophagy protein ATG9)
- ATX1 (copper metallochaperone ATX1)
- BCL1 (ribosomal protein chaperone BCL1)
- BOI1 (Boi1p)
- BOI2 (Boi2p)
- CCS1 (copper chaperone CCS1)
- CDC37 (Hsp90 co-chaperone CDC37)
- CDC50 (aminophospholipid translocase regulatory protein CDC50)
- CFD1 (iron-sulfur cluster assembly protein CFD1)
- COX11 (Cox11p)
- COX17 (copper metallochaperone COX17)
- COX18 (membrane insertase COX18)
- CRM1 (exportin CRM1)
- CSE1 (importin-alpha export receptor)
- CSF1 (Csf1p)
- CSR1 (Csr1p)
- DNF1 (aminophospholipid-translocating P4-type ATPase DNF1)
- DNF2 (aminophospholipid-translocating P4-type ATPase DNF2)
- DNF3 (aminophospholipid-translocating P4-type ATPase DNF3)
- DRS2 (aminophospholipid-translocating P4-type ATPase DRS2)
- EMC1 (Emc1p)
- EMC10 (Emc10p)
- EMC2 (Emc2p)
- EMC3 (ER membrane complex subunit EMC3)
- EMC4 (chaperone EMC4)
- EMC5 (Emc5p)
- EMC6 (Emc6p)
- FMP10 (Fmp10p)
- GET1 (GET complex subunit GET1)
- GET2 (GET complex subunit GET2)
- GET4 (protein GET4)
- HES1 (oxysterol-binding protein related protein HES1)
- IST2 (Ist2p)
- KAP104 (Kap104p)
- KAP114 (karyopherin KAP114)
- KAP120 (karyopherin KAP120)
- KAP122 (Kap122p)
- KAP123 (karyopherin KAP123)
- KAP95 (karyopherin beta)
- KES1 (oxysterol-binding protein KES1)
- KTI11 (Kti11p)
- LAM4 (Lam4p)
- LAM5 (Lam5p)
- LAM6 (Lam6p)
- LEM3 (Lem3p)
- MDM12 (ERMES complex subunit MDM12)
- MIM2 (Mim2p)
- MMM1 (ERMES complex subunit MMM1)
- MRC1 (chromatin-modulating protein MRC1)
- MSN5 (karyopherin MSN5)
- MSP1 (protein-degrading AAA family ATPase MSP1)
- MTR10 (mRNA transport regulator MTR10)
- NAP1 (histone chaperone NAP1)
- NBP35 (Fe-S cluster-binding ATPase)
- NEO1 (aminophospholipid-translocating P4-type ATPase NEO1)
- NMD5 (Nmd5p)
- NPC2 (sterol transporter)
- NTF2 (Ran GTPase-binding protein NTF2)
- NVJ2 (Nvj2p)
- OPI10 (Opi10p)
- OSH2 (oxysterol-binding protein related protein OSH2)
- OSH3 (oxysterol-binding protein related protein OSH3)
- OSH6 (oxysterol-binding protein OSH6)
- OSH7 (oxysterol-binding protein related protein OSH7)
- OXA1 (membrane insertase OXA1)
- PDR16 (phosphatidylinositol transporter)
- PDR17 (phosphatidylinositol transporter)
- PET100 (Pet100p)
- PEX1 (AAA family ATPase peroxin 1)
- PEX15 (Pex15p)
- PEX21 (Pex21p)
- PEX5 (Pex5p)
- PEX6 (AAA family ATPase peroxin 6)
- POL1 (DNA-directed DNA polymerase alpha catalytic subunit POL1)
- POL32 (DNA polymerase delta subunit POL32)
- POR1 (porin POR1)
- PSE1 (importin PSE1)
- RFT1 (glycolipid translocation protein)
- RLF2 (Rlf2p)
- RRB1 (ribosome biosynthesis protein RRB1)
- RTT105 (Rtt105p)
- SAM50 (SAM complex subunit SAM50)
- SCO1 (Cu-binding protein SCO1)
- SCO2 (putative thioredoxin peroxidase SCO2)
- SEC14 (phosphatidylinositol/phosphatidylcholine transfer protein SEC14)
- SFH5 (Sfh5p)
- SHR3 (Shr3p)
- SPF1 (ion-transporting P-type ATPase SPF1)
- SPT16 (chromatin-remodeling protein SPT16)
- SPT2 (Spt2p)
- SQT1 (Sqt1p)
- SRP1 (karyopherin alpha)
- SSC1 (Hsp70 family ATPase SSC1)
- SVF1 (Svf1p)
- SWC3 (Swc3p)
- SWH1 (oxysterol-binding protein related protein SWH1)
- SWR1 (chromatin-remodeling protein SWR1)
- SXM1 (Sxm1p)
- SYO1 (Syo1p)
- TIM10 (protein transporter TIM10)
- TIM13 (protein translocase subunit TIM13)
- TIM17 (protein transporter TIM17)
- TIM8 (protein transporter TIM8)
- TIM9 (protein transporter TIM9)
- TSR4 (small subunit rRNA maturation protein TSR4)
- UPS1 (Ups1p)
- UPS2 (Ups2p)
- UPS3 (Ups3p)
- URM1 (ubiquitin-related modifier URM1)
- VPS13 (membrane morphogenesis protein VPS13)
- VPS72 (Vps72p)
- VPS75 (Vps75p)
- YAR1 (Yar1p)
- YDR222W (uncharacterized protein)
- YFH1 (ferroxidase)
- YKL091C (phosphatidylinositol/phosphatidylcholine-binding protein)
- YLR225C (uncharacterized protein)
- YSP2 (Ysp2p)
- YTA12 (m-AAA protease subunit YTA12)
- YTA7 (chromatin segregase YTA7)
- ZNG1 (GTP-dependent zinc transferase)
